ubiquitylation
Homo sapiens, Harmonizome dataset GeneRIF Biological Term Annotations

Set type: biological term
Association: gene-biological term associations from literature-supported statements describing functions of genes
Measurement: association by literature curation

Genes (200):
ABTB1, ADRB2, AKT1, AMBRA1, AMFR, ANAPC1, ANGPT1, APBB1, AR, ARRB1, ARRB2, ATAD5, ATM, ATR, AURKA, BAG2, BIRC2, BIRC3, BMI1, BRCA1, BTRC, CBL, CCNE1, CCR7, CD209,
CD33, CD8A, CDC20, CDC37, CDC45, CDK1, CDK2, CDKN1A, CDKN1B, CFLAR, CHD1L, CHEK2, CLEC4M, COPE, CRABP2, CTBP1, CTNNB1, CUL3, CUL4A, CUL4B, DCLRE1C, DDB1, DDB2, DELEC1, DNA2,
DNMT1, DOCK1, DTL, DVL1, EEF1A1, EGFR, ERCC6, ERCC8, ESR1, FANCD2, FANCI, FBH1, FBXL2, FBXO28, FBXO4, FBXW7, FGFR3, GGA3, GMPS, GNL3L, GSK3B, H2AX, H2BC21, HACE1, HERPUD1,
HINT1, HIRA, HMGCR, HNF1A, HRAS, HSP90AA1, HSPBP1, IGF1R, IKBKG, ITCH, ITSN1, KCNH2, KLHL3, LAT, LEF1, LNX1, LNX2, MAP2K1, MAP2K4, MAP3K1, MAP3K14, MAPK1, MAPK3, MAPK7, MCL1,
MDC1, MDM2, MFN2, MGRN1, MSL2, MST1R, MTOR, MUL1, MYC, NCAM1, NCK1, NEDD4, NEDD4L, NFE2L2, NPC1, OTUB1, PARP1, PCLAF, PCNA, PHF20, PIK3R2, PIN1, PKD2, POLH, PRKN,
PRNP, PRPF19, PXN, RAB11A, RABL6, RAC1, RAD18, RAG2, RBX1, RCHY1, RFC2, RHOA, RHOBTB3, RIGI, RNF111, RNF138, RNF167, RNF168, RNF169, RNF19A, RNF20, RNF40, RNF8, RPA1, SGK1,
SIAH1, SIAH2, SKP2, SLC6A3, SLC9A1, SMAD7, SMURF1, SNAI1, SNCAIP, SOD1, SPOP, SPRTN, SPRY2, SQSTM1, SRC, STAT3, STUB1, SYVN1, TEK, TGFB1, TP53, TP53BP1, TP63, TRAF2, TRAF6,
TRAIP, TRIM21, TRIM25, TRIM32, TRIM33, TRIM39, TRIM63, UBA1, UBA6, UBC, UBE2D3, UBE2L3, UBE2N, UBE2S, UBE2V2, UBE3A, USP1, USP19, VAMP3, VHL, VPS18, XPA, XPC, XRCC1, XRCC6
